Spinal Injuries
Homo sapiens, Rat Genome Database disease ontology annotations

Injuries involving the vertebral column.

Identifier: DOID:9001077
Synonyms: Spinal Injury
Parent terms: is a Back Injuries
Child terms with annotated genes: Spinal Fractures (9)
Evidence codes: ISO sequence orthology

Genes annotated directly (1):
- PTGER2 (prostaglandin E receptor 2): ISO PMID:22789984

Further genes annotated to more specific terms (9):
- S100B (S100 calcium binding protein B)
- LEPR (leptin receptor)
- VDR (vitamin D receptor)
- ESR1 (estrogen receptor 1)
- RUNX2 (RUNX family transcription factor 2)
- ADIPOQ (adiponectin, C1Q and collagen domain containing)
- BGLAP (bone gamma-carboxyglutamate protein)
- CER1 (cerberus 1, DAN family BMP antagonist)
- IGFBP3 (insulin like growth factor binding protein 3)
